# HEIH (hepatocellular carcinoma up-regulated EZH2-associated long non-coding RNA)

Organism: Homo sapiens
Source: LncTarD

Positively regulated targets (5):
- BCL2L1 (BCL2 like 1): Colorectal cancer, tumorigenesis(+); PMID 29081216
- CDK8 (cyclin dependent kinase 8): Nasopharynx carcinoma, ceRNA(miR-193a-5p), apoptosis process(-);cell migration(+);cell invasion(+); PMID 33577031
- EZH2 (enhancer of zeste 2 polycomb repressive complex 2 subunit): Hepatocellular carcinoma, histone modification, cell growth(+); Melanoma, interact with protein, cell proliferation(+);cell migration(+);cell invasion(+); PMID 21769904, 28487474
- HDGF (heparin binding growth factor): Tongue squamous cell carcinoma, ceRNA(miR-3619-5p), chemoresistance(+); PMID 33130420
- WEE1 (WEE1 G2 checkpoint kinase): Retinoblastoma, ceRNA(miR-194-5p), cell proliferation(+);cell migration(+);cell invasion(+);cell metastasis(+); PMID 33262604

Negatively regulated targets (4):
- MIR200B (microRNA 200b): Melanoma, histone modification, cell proliferation(+);cell migration(+);cell invasion(+); PMID 28487474
- MIR939 (microRNA 939): Colorectal cancer, sponge, tumorigenesis(+); PMID 29081216
- MIR429 (microRNA 429): Melanoma, histone modification, cell proliferation(+);cell migration(+);cell invasion(+); PMID 28487474
- MIR200A (microRNA 200a): Melanoma, histone modification, cell proliferation(+);cell migration(+);cell invasion(+); PMID 28487474
